Transcription factor: YBX2 (Y-box binding protein 2)
Species: Homo sapiens
Database: ChEA3 tissue library, upper GI
Content: genes co-expressed with the factor in samples of this tissue

Co-expressed genes (300):
GATA3, UBTD1, TSSK6, RP11-603B24.2, HOXD11, EGFR, CDH3, SRP9P1, CCT5, HMX1, RANGAP1, VAX2, RP11-262H14.5, SSTR5, NEK2P4, FIBCD1, SCD, IQCJ-SCHIP1, SLC9A3P2, RP5-961K14.1, C1QL4, PSPHP1, ALX4, XRCC6P2, CYP26C1,
GJA3, EFNA2, ALG1L6P, KRT9, RP11-989E6.13, SSU72L5, TLX1, MYBL2, TEX19, FOXM1, GEMIN8P4, COL17A1, SLC25A5P5, ABHD17AP4, PAX7, TIGD3, ANXA2P1, ULBP3, EIF5A, YBX1P2, HOXD12, KLK14, HSPE1P3, UGT1A3, DUSP5P1,
FAM53A, MTX1LP, INHA, YBX1, LHX3, RP11-5P18.10, PKM, PPIAP9, GOT2, SPINDOC, CRYBB2, AL021546.6, FASN, TSSK5P, RANP1, SSU72L2, FAM201B, HOXD13, YWHAZP2, RP11-146E13.5, RP11-216L13.21, KRT74, WNT3A, VOPP1, PFN1,
PADI3, CDC25B, AC018641.7, KRT8P14, HTR6, KLK4, POTEF, SAPCD2, RP11-500M8.7, AHCY, MYOF, MTSS2, FSCN1, AJUBA, CCT6A, RPN2, GTF2IP5, LMNB1, EIF4H, HOXC10, CHCHD2P8, HDGF, HNRNPA3P10, PXN, LPCAT1,
HOXC13, HNRNPA1P26, CCT5P2, IRAK1, VAV2, KHSRP, RP11-766H1.1, MATN3, YWHAG, NECAB2, UBQLN4P1, AC090945.1, RP4-641G12.4, PDIA3, EMX1, RP11-540B6.2, HMGA1P8, NUTM2G, SPANXA1, SPANXA2, RP11-565P22.6, POLD2P1, MCM7, ALDOA, RPL9P29,
KRT18P28, RP11-80H5.5, EEF1A1P16, PRPS1P2, POM121, SPANXC, XRCC6, RP11-244F12.1, HNRNPA3P12, PLK1, PCNPP1, KLK6, SUMF2, ESPNL, TP53TG5, LAMA5, NUTM2F, NRG1, CHCHD2, AC078899.1, EIF3B, KCNJ5-AS1, GOLGA8K, TPX2, MSN,
SH2D2A, DEFB126, NUP210, ZNF572, OXCT2, RP11-274B21.4, ANKRD63, WNT7B, TPD52L2, TEKTIP1, GAPDHP65, RP11-61N20.3, WNT8B, ARTN, AC002985.3, SUPT16H, HNRNPA1P8, ITGB4, CSE1L, GAPDH, HSPD1, RP11-1223D19.5, HOXC9, CAPN1, UNC13D,
ACTBP1, G6PD, GAPDHP38, BNIP3P11, LGALS3BP, DARS2, ALPP, FERMT1, RPSAP76, SPR, CTC-308K20.3, ZNF488, GPR75-ASB3, RP1-4G17.5, CYP2F2P, ACTL8, ANLN, AC013268.3, MROH6, RP11-571M6.15, NSUN2, EN1, ITGA6, KRT8P13, NCAPD2,
AGRN, GAPDHP58, OR7C2, SURF4, RP11-390G14.1, RANP6, LDHA, NKX1-2, ST13P13, EEF1A2, YWHAZP4, PKDREJ, ARF3, PDLIM1, MYH9, TVP23C-CDRT4, ANXA8, NUP188, CHCHD2P2, RAVER1, HNRNPA1P59, PRNP, UTP4, GAPDHP69, EIF4A1P7,
TAS2R38, SLC3A2, SCDP1, LMNA, CCDC87, TPM3, SNRPFP1, POTEKP, CTD-2033A16.2, UCN2, XRCC6P5, RP11-550F7.1, KRT8P48, EIF5AP4, CEP55, SENP3-EIF4A1, PRRC2B, NDOR1, SETP14, CCT3, KPNA2, RCC2, HSPE1-MOB4, UGT1A6, RP3-323B6.1,
KLK9, ELF4, HSFX1, RP11-447H19.1, GPC1, RRM1, OAS3, UGT1A2P, EIF4G1, RP11-334A14.2, ISY1-RAB43, SPANXD, AC005336.4, HK2P1, RP11-598P20.3, RPS6KA4, CAV1, ADRA1B, B4GALT5, NSMF, PKMP5, ST13P4, PLEC, SLC7A5, HSPD1P5,
PPP1R26, PPIAL4C, MMP14, TPI1P2, H2BW1, IRX2-DT, SAR1AP1, PRR25, VSTM5, RP11-57B24.1, TKT, AC097711.1, CS, ANXA2P3, UPF1, HNRNPA1P28, PSPH, EIF3C, RP11-343C2.11, ANKRD52, SCRN1, KRT8P5, NOLC1, KRT8P8, BNC1
